Organism: Homo sapiens
Source: Harmonizome dataset ESCAPE Omics Signatures of Genes and Proteins for Stem Cells
Set type: PubMedID
Association: gene-PubMedID associations by PubMedID of publication reporting gene signature
Measurement: association by data aggregation

Genes (1159):
AASDH, AASDHPPT, AATF, ABCC1, ABCE1, ABCF2, ABHD10, ACLY, ACTB, ACTR3B, ACVR2B, ADAM9, ADAT1, ADK, ADM2, ADPGK, AEBP2, AEN, AGK, AGO2, AHCY, AIMP2, AKAP1, AKAP12, AKAP8L,
AKIRIN2, ALAD, ALDH16A1, ALDH3A2, ALDOA, ALG11, ALG2, ALG5, ALG8, ALKBH2, ALMS1, ALYREF, ANGPTL4, ANKIB1, ANKRD28, ANLN, AP4S1, APBB2, APOC1, ARHGAP35, ARHGDIG, ARHGEF4, ARL6IP1, ARL6IP6, ARMC8,
ARV1, ASB6, ASNS, ASPM, ASXL2, ATAD3A, ATF4, ATIC, ATL2, ATP13A1, ATP1B3, ATP2A2, ATP5F1A, ATP5F1B, ATP5F1C, ATP5F1E, ATP5IF1, ATP5MC2, ATP5MF, ATP5PB, ATP6V0E1, ATP6V1F, ATPSCKMT, ATXN10, ATXN3,
AUNIP, AVEN, B3GALT6, B4GALNT2, BABAM2, BAG1, BAG3, BAG5, BAG6, BANF1, BAX, BCAT1, BCLAF1, BNIP3L, BRIX1, BTF3, BTF3L4, BZW2, C11orf65, C19orf47, C1QBP, C21orf91, C2orf42, C5orf22, C7orf25,
CACYBP, CAD, CALHM6, CALR, CALR3, CAPZB, CARM1, CARS1, CASD1, CASP2, CBFB, CBX7, CCDC106, CCDC116, CCDC125, CCDC137, CCDC85B, CCDC86, CCNL1, CCNT2, CCPG1, CCT2, CCT4, CCT5, CCT6A,
CCT7, CD164, CD320, CD63, CDADC1, CDC34, CDCA4, CDCA5, CDCA7, CDCA7L, CDIPT, CDK10, CDK5RAP3, CEBPG, CEBPZ, CELF1, CENPB, CENPO, CENPT, CEP41, CEP57L1, CERS2, CERS5, CETN3, CFAP96,
CFDP1, CFL1, CHCHD4, CHKA, CHRAC1, CHST12, CIAPIN1, CIRBP, CKS1B, CLDN4, CLPB, CLUH, CNOT9, CNPY3, COA7, COBL, COLGALT1, COMTD1, COPS3, COPS7A, COQ2, COX10, COX7B, COX7C, COX8A,
COXFA4, CPPED1, CPSF1, CPSF3, CPZ, CRCP, CSDE1, CSE1L, CSNK2A2, CSTF3, CTC1, CTNNB1, CTPS1, CTU2, CUL7, CUTC, CYB5D2, CYP51A1, DARS1, DBNL, DBR1, DCAKD, DCLRE1A, DCTD, DCTPP1,
DDB1, DDRGK1, DDX11, DDX18, DDX21, DDX39A, DDX39B, DDX46, DDX5, DDX51, DDX55, DEGS1, DENR, DFFB, DHODH, DHX15, DHX30, DIMT1, DIS3, DKC1, DLC1, DLST, DNAJA3, DNAJC2, DNAJC27,
DNAJC7, DND1, DOCK7, DOLK, DPH5, DPH6, DPH7, DRAP1, DSN1, DTD1, DUS4L, DUSP12, E2F1, E2F3, E2F4, EAF1, EARS2, EBNA1BP2, EBP, ECD, ECI1, ECSIT, EDA2R, EEF1A1, EEF1B2,
EEF1E1, EEF1G, EEF2, EEFSEC, EFTUD2, EHMT1, EHMT2, EIF1, EIF1AX, EIF2A, EIF2AK3, EIF2B3, EIF2S2, EIF3D, EIF3E, EIF3I, EIF3J, EIF3M, EIF4A3, EIF4E2, EIF4EBP1, EIF4EBP2, EIF4G2, EIF4G3, EIF5,
EIF5B, EIF6, ELMOD2, ELP1, ELP2, EMC6, EMG1, ENKD1, ENY2, ERCC3, ERCC6L2, ERI2, ESRRA, ETF1, ETFBKMT, EVC2, EWSR1, EXOSC10, EXOSC2, EXOSC4, EXOSC5, EXOSC7, EXTL2, F3, FAAP20,
FAAP24, FAHD1, FAM114A2, FAM120C, FAM174C, FAM219B, FANCL, FARSB, FASN, FASTKD5, FAU, FBXL19, FBXL3, FBXO27, FBXO48, FBXW8, FDX2, FEM1C, FITM2, FIZ1, FKBP11, FKBP1A, FKBP3, FKBP4, FMC1,
FNDC10, FNDC3A, FNIP1, FNTB, FOXH1, FOXJ3, FOXN2, FPGS, FSAF1, FUBP1, FUNDC2, FUS, FUT9, FXN, GAR1, GARS1, GCLC, GCNT1, GCSH, GDE1, GDF15, GEMIN5, GFER, GFPT2, GIGYF2,
GJA1, GLS, GMEB2, GNG5, GNL3, GNPTAB, GORASP1, GOT2, GPATCH4, GPN1, GPN2, GRSF1, GRWD1, GTF2H5, GTF2I, GTF3A, GTPBP10, GUF1, GUSB, H1-5, H2AX, H3-3A, HARBI1, HARS1, HAUS2,
HAUS4, HAX1, HDIP1, HEATR1, HEATR3, HEATR6, HEMK2, HEXA, HGH1, HIF1A, HINT1, HIRA, HMGN1, HMOX1, HNRNPC, HNRNPD, HNRNPH1, HNRNPK, HNRNPL, HNRNPR, HNRNPUL1, HOOK2, HPS3, HRK, HSCB,
HSD17B12, HSD17B8, HSP90AB1, HSPA8, HSPBP1, HSPD1, HSPE1, HUNK, HYAL2, IARS1, IBA57, IFRD2, ILF3, ILKAP, IMMT, INCENP, ING3, ING5, INIP, INO80, INSIG1, INTS14, IRF2BPL, ISY1, ISYNA1,
ITFG2, IVNS1ABP, IWS1, JAGN1, JMJD8, JMY, JRK, JTB, KANSL1, KANSL2, KARS1, KAT14, KAT2A, KAT7, KBTBD3, KCNK5, KCTD13, KDM3B, KDM4A, KDSR, KHSRP, KIDINS220, KIF13A, KIF20A, KIF20B,
KLC1, KLF11, KLF13, KLHL21, KLHL42, KMT5A, KNL1, KNOP1, KPNA2, KPNB1, KRR1, KTI12, L1TD1, L3HYPDH, LACTB2, LAMP1, LAP3, LAPTM4A, LARS1, LDLR, LDLRAD3, LIMK2, LLPH, LPCAT1, LRCH3,
LRRC40, LSG1, LSM4, LSM6, LSR, LTV1, LUC7L, LUC7L3, LY6E, LY6G6E, LYAR, LYRM1, LYRM7, LYSET, LYSMD2, MAGEB3, MAP1S, MAP2K7, MAPK1IP1L, MATR3, MBOAT7, MBTPS1, MBTPS2, MCAT, MCL1,
MCM2, MCM5, MCM6, MCM7, MCMBP, MDN1, MECR, MED11, MED17, MED31, MESD, METTL1, METTL23, METTL2A, MIB1, MIDN, MIEF1, MIF, MINPP1, MIS18BP1, MIX23, MLH1, MMS19, MND1, MNT,
MORF4L1, MPHOSPH10, MPHOSPH9, MRI1, MRM1, MRNIP, MRPL11, MRPL13, MRPL16, MRPL20, MRPL23, MRPL24, MRPL3, MRPL33, MRPL38, MRPL45, MRPL50, MRPL54, MRPL57, MRPS18B, MRPS2, MRPS24, MRPS28, MRPS33, MRPS35,
MRTO4, MSH4, MSTO1, MTCH2, MTHFD1, MTHFD1L, MTHFD2, MTO1, MTRES1, MTRR, MTX1, MYDGF, MYO1D, MYO5A, N4BP3, NAA25, NAA50, NABP1, NACA, NAGK, NANOS1, NAP1L4, NARS1, NAT10, NCBP1,
NCOA5, NDOR1, NDUFA13, NDUFAF4, NDUFB5, NDUFS3, NDUFS4, NFYC, NGRN, NHLRC1, NIFK, NIPSNAP1, NKAPD1, NLE1, NLGN2, NMD3, NME1, NME2, NME4, NOB1, NOC3L, NOL12, NOL6, NOL7, NOL9,
NOLC1, NOMO1, NOP10, NOP14, NOP58, NPEPL1, NPM1, NPM3, NR2C2AP, NRAS, NRF1, NSA2, NSL1, NSMCE3, NT5C3A, NT5DC3, NTHL1, NTMT1, NUBP1, NUBP2, NUCKS1, NUDC, NUDCD2, NUDCD3, NUDT1,
NUDT19, NUDT6, NUFIP1, NUP153, NUP155, NUP35, NUP42, NUP62, NUP98, NUSAP1, NVL, OCEL1, ODC1, ODR4, OGDHL, OIP5, OLIG1, ORC1, ORC3, ORC5, OTUD4, OTUD6B, P2RX4, PA2G4, PAFAH1B2,
PAICS, PAN2, PANK4, PARN, PARP1, PCBP2, PCED1A, PCF11, PCNA, PCOLCE2, PDAP1, PDCD11, PDCD2, PDCD2L, PDIA5, PDK1, PDP2, PDRG1, PDSS1, PDXK, PEX1, PEX12, PFKFB3, PFKL, PHF10,
PHLDA3, PHYKPL, PIF1, PIGB, PIGU, PIGW, PIGY, PIN1, PISD, PITHD1, PKM, PLA2G6, PLK1, PLK4, PLTP, PMF1, PNRC1, POFUT3, POLE4, POLG2, POLI, POLR1A, POLR1B, POLR1D, POLR1F,
POLR2E, POLR3D, POMT1, PPAN, PPCDC, PPCS, PPIA, PPIB, PPM1N, PPP1CC, PPP1R14A, PPP1R8, PPP2R2A, PPP2R3C, PPP6R3, PPRC1, PRC1, PRDM5, PRDX1, PRDX2, PRDX3, PRELID3B, PRKAB2, PRKDC, PRMT1,
PRMT3, PRMT6, PRMT7, PROSER1, PRPF19, PRPF31, PRPF38B, PRRC2C, PSMB2, PSMD12, PSMD7, PSMG1, PSMG2, PSMG3, PSRC1, PTRH2, PUF60, PUM3, PUS1, PUS3, PWP1, PWP2, RAB1A, RAB34, RAB5IF,
RABEP1, RACK1, RAD23A, RAD52, RAD9A, RAD9B, RAE1, RAF1, RANBP1, RANBP17, RANGAP1, RANGRF, RAPGEF6, RARS1, RBM14, RBM15, RBM19, RBM3, RBM39, RBM43, RBMX, RCC1, RCCD1, RCL1, REPIN1,
RFC4, RFESD, RGMB, RHBDD3, RHEBL1, RIC8A, RMI2, RMP64, RNASEH2B, RNASEH2C, RNF141, RNF17, RNF4, RNF8, RNPS1, RPA2, RPL10, RPL10A, RPL11, RPL12, RPL13, RPL15, RPL17, RPL18, RPL18A,
RPL21, RPL22, RPL23, RPL23A, RPL26, RPL27, RPL27A, RPL28, RPL29, RPL3, RPL30, RPL31, RPL32, RPL35, RPL36, RPL36A, RPL36AL, RPL37, RPL38, RPL4, RPL5, RPL6, RPL7, RPL7A, RPL7L1,
RPL8, RPLP1, RPLP2, RPN1, RPP14, RPP25, RPS12, RPS13, RPS14, RPS15, RPS15A, RPS17, RPS18, RPS19, RPS2, RPS20, RPS21, RPS23, RPS24, RPS25, RPS27, RPS27A, RPS27L, RPS29, RPS3,
RPS3A, RPS5, RPS6, RPS6KA2, RPS6KC1, RPS7, RPS8, RPS9, RPSA, RRAGA, RRM2, RRP1B, RRP8, RSBN1, RSL1D1, RSRC2, RSU1, RTN4, RUMY1, SAC3D1, SALL1, SAPCD2, SARS1, SARS2, SASS6,
SCAPER, SCFD2, SCPEP1, SCRIB, SDAD1, SDR39U1, SEC23IP, SEC24A, SEC62, SEH1L, SENP6, SERBP1, SET, SETD6, SF1, SF3A1, SF3B2, SF3B3, SF3B4, SFPQ, SFXN1, SHFL, SHMT1, SHMT2, SIAH2,
SIN3A, SIRT1, SKIC8, SLBP, SLC16A6, SLC19A2, SLC20A2, SLC25A11, SLC25A3, SLC30A5, SLC35E1, SLC35E2B, SLC35F2, SLC35G1, SLC35H1, SLC39A7, SLC3A2, SLC43A2, SLC6A9, SLC7A1, SLC9A8, SMARCA4, SMARCE1, SMC1B, SMC2,
SMOC1, SMYD3, SMYD5, SNRPA, SNRPA1, SNRPD1, SNRPE, SNU13, SNX10, SNX3, SOD1, SOX12, SP1, SPG7, SPINT2, SPRING1, SRPK1, SRRM2, SRSF1, SRSF10, SRSF11, SRSF2, SRSF5, SRSF6, SRSF7,
SSB, ST13, ST7L, STC2, STRAP, STRN3, SUGP2, SUMO1, SUMO3, SUN2, SUV39H2, SVOP, SYCE2, SYNGR2, TADA2A, TAF15, TAF1C, TAF1D, TAF6L, TAMM41, TANGO6, TARDBP, TARS1, TBC1D15, TBC1D25,
TBL1XR1, TBL2, TBL3, TCEAL8, TCERG1, TCF15, TCOF1, TDP2, TECPR2, TEFM, TERB1, TESMIN, TEX10, TFAM, TFAP4, TFB2M, TFRC, TGFBRAP1, THAP12, THAP4, THAP7, THEM6, THG1L, THUMPD3, TIGAR,
TIMM17A, TIMM23, TIMM50, TKT, TLCD1, TLNRD1, TM2D3, TM9SF2, TM9SF4, TMED10, TMEM185B, TMEM208, TMEM209, TMEM237, TMEM238, TMEM41A, TMEM42, TMEM44, TMEM64, TMEM69, TMEM80, TMEM87B, TMEM97, TMOD3, TMPRSS12,
TNFRSF10B, TNFRSF21, TNPO2, TOB2, TOE1, TOMM70, TOP2A, TP53, TPGS1, TPK1, TPM3, TPR, TPT1, TRA2A, TRIB3, TRIM27, TRIM44, TRIP13, TRIR, TRIT1, TRMO, TRMT1, TRMT10A, TRMT10C, TRMT11,
TRMT61A, TRNAU1AP, TRUB1, TSACC, TSFM, TSKU, TSR1, TTC32, TTC33, TTC7A, TTL, TTLL4, TUBA1C, TUBB4B, TXN, TXN2, TXNDC15, TXNL4A, U2AF1, UAP1L1, UBAP2, UBE2D1, UBE2J2, UBE3D, UCHL1,
UCK2, UHRF1, UMPS, UNC119B, UNG, UNK, URGCP, USP10, USP14, USP15, UTP14A, UTP18, UTP23, UTP25, UTP4, VAPA, VMA12, VPS33B, VPS35, WASF1, WDR3, WDR36, WDR48, WDR55, WDR70,
WDR74, WDR75, WEE1, XKR8, XPO1, XPO5, XPOT, XRCC5, XXYLT1, XYLB, YAP1, YARS2, YBEY, YBX3, YDJC, YIPF3, YJU2, YME1L1, YRDC, YWHAE, YWHAQ, YWHAZ, YY1, ZBED5, ZC3H15,
ZC3H8, ZC3HAV1L, ZCCHC3, ZDHHC1, ZDHHC24, ZMAT3, ZNF106, ZNF146, ZNF202, ZNF205, ZNF208, ZNF219, ZNF24, ZNF3, ZNF317, ZNF341, ZNF428, ZNF444, ZNF566, ZNF593, ZNF598, ZNF638, ZNF639, ZNF644, ZNF668,
ZNF7, ZNF770, ZNF91, ZNHIT6, ZNRD2, ZPR1, ZSCAN10, ZSWIM9, ZZZ3

Gene set: ChIP_MYC_18555785
Study: PMID:18555785
